# NONMMUG015840

Organism: Mus musculus
Source: miEAA, NPInter mature

microRNAs (5):
- mmu-miR-193a-3p
- mmu-miR-199b-5p
- mmu-miR-6386
- mmu-miR-1251-5p
- mmu-miR-199a-5p
